Organism: Mus musculus
Source: Gene Ontology annotations
Aspect: biological process
Evidence codes: IMP mutant phenotype

Genes annotated directly (1):
- Apoe (apolipoprotein E): acts upstream of or within, IMP (occurs in peritoneal macrophage) PMID:17720994

Further genes annotated to more specific terms (75):
Adcy6, Akap9, Akt1, Ank3, Arhgap21, Arl2, Arl2bp, Aspm, Atp2a1, Bard1, Bbs4, Cav1, Ccdc88a, Cd4, Cdk5, Ciz1, Cog7, Csprs, Dbn1, Erlec1, Fam76b, Fkrp, Frey1, Gja1, Golph3,
Gpsm2, Grik5, Grk2, Hdac3, Hk1, Hk2, Hnrnpu, Hspa5, Insig1, Insig2, Kdelr1, Kdelr2, Kdelr3, Mdfi, Morc3, Mprip, Nr5a1, Os9, Pafah1b1, Park7, Pck1, Pgr, Pink1, Pkp2, Pml,
Polr2m, Rangap1, Rer1, Rit2, Sirt1, Skp1, Sorl1, Sp100, Spout1, Srgn, Sufu, Sun1, Sun2, Supt7l, Syne1, Tacc3, Taf3, Taf8, Tbccd1, Tmed2, Tnrc6a, Topors, Tspo, Txn1, Uvrag

GO term: maintenance of location in cell
Any process in which a substance or cellular entity, such as a protein complex or organelle, is maintained in a specific location within, or in the membrane of, a cell, and is prevented from moving elsewhere.
Identifier: GO:0051651
Parent terms: is a cellular process; is a maintenance of location; part of cellular localization
Child terms with annotated genes: maintenance of protein location in cell (63); maintenance of organelle location (11); maintenance of protein complex location in cytoplasm (1)
